Disease: colon adenoma
Species: Caenorhabditis elegans
Database: Alliance of Genome Resources disease annotations
Description: A colonic benign neoplasm that has material basis in epithelial tissue with glandular origin.
Identifier: DOID:0050912
Parent terms: is a colonic benign neoplasm; is a adenoma
Evidence codes: IEA electronic annotation

Associated genes (3):
- rac-2 (Ras-related protein rac-2): marker via orthology, IEA based on RAC1 (Hsa)
- cka-2 (Choline kinase A2): marker via orthology, IEA based on CHKA (Hsa)
- cyd-1 (G1/S-specific cyclin-D): marker via orthology, IEA based on CCND1 (Hsa), CCND2 (Hsa)
